Lymph node_CT1_Th1 cell
Homo sapiens, Harmonizome dataset HuBMAP ASCT+B Annotations

Link: http://purl.obolibrary.org/obo/CL_0000545
Set type: cell type
Association: gene-cell type associations from curated genetic association studies
Measurement: association by various assays and literature curation

Genes (9):
CCR4, CCR6, CD3D, CD4, CD8A, CXCR3, ID2, IL7R, TBX21
